cellular response to staurosporine
Macaca mulatta, Gene Ontology annotations

Any process that results in a change in state or activity of a cell (in terms of movement, secretion, enzyme production, gene expression, etc.) as a result of a staurosporine stimulus.

Identifier: GO:0072734
Parent terms: is a cellular response to alkaloid; is a response to staurosporine
Aspect: biological process
Evidence codes: IEA electronic annotation

Genes annotated directly (3):
- CASP3 (caspase 3): involved in, IEA
- CASP6 (caspase 6): involved in, IEA
- CASP7 (caspase 7): involved in, IEA
